Gene set: CAV2
Species: Homo sapiens
Database: Harmonizome dataset Pathway Commons Protein-Protein Interactions
Description: caveolin 2. The protein encoded by this gene is a major component of the inner surface of caveolae, small invaginations of the plasma membrane, and is involved in essential cellular functions, including signal transduction, lipid metabolism, cellular growth control and apoptosis. This protein may function as a tumor suppressor. This gene and related family member (CAV1) are located next to each other on chromosome 7, and express colocalizing proteins that form a stable hetero-oligomeric complex. Alternatively spliced transcript variants encoding different isoforms have been identified for this gene. Additional isoforms resulting from the use of alternate in-frame translation initiation codons have also been described, and shown to have preferential localization in the cell (PMID:11238462). [provided by RefSeq, May 2011] (NCBI Entrez Gene Database, 858)
Link: http://www.ncbi.nlm.nih.gov/gene/858
Set type: interacting protein
Association: protein-protein associations from low-throughput or high-throughput protein-protein interaction data
Measurement: association by data aggregation

Genes (35):
- TUBA4A (tubulin alpha 4a)
- SEC13 (SEC13 homolog, nuclear pore and COPII component)
- SFN (stratifin)
- UBC (ubiquitin C)
- CAV1 (caveolin 1)
- MALL (mal, T cell differentiation protein like)
- LYN (LYN proto-oncogene, Src family tyrosine kinase)
- ALCAM (activated leukocyte cell adhesion molecule)
- ATP1B1 (ATPase Na+/K+ transporting subunit beta 1)
- NCK1 (NCK adaptor protein 1)
- SRC (SRC proto-oncogene, non-receptor tyrosine kinase)
- HOXC10 (homeobox C10)
- CLTCL1 (clathrin heavy chain like 1)
- ATP1A1 (ATPase Na+/K+ transporting subunit alpha 1)
- PTGS1 (prostaglandin-endoperoxide synthase 1)
- DNAJA1 (DnaJ heat shock protein family (Hsp40) member A1)
- EGFR (epidermal growth factor receptor)
- CAVIN3 (caveolae associated protein 3)
- S100A9 (S100 calcium binding protein A9)
- FLOT2 (flotillin 2)
- CSNK2A1 (casein kinase 2 alpha 1)
- CAVIN2 (caveolae associated protein 2)
- ICAM1 (intercellular adhesion molecule 1)
- CALM1 (calmodulin 1)
- ANXA2 (annexin A2)
- KCNMA1 (potassium calcium-activated channel subfamily M alpha 1)
- GAPDH (glyceraldehyde-3-phosphate dehydrogenase)
- CAVIN1 (caveolae associated protein 1)
- RASA1 (RAS p21 protein activator 1)
- SLC3A2 (solute carrier family 3 member 2)
- GOLGB1 (golgin B1)
- DRD1 (dopamine receptor D1)
- CLTA (clathrin light chain A)
- PLD2 (phospholipase D2)
- GRB2 (growth factor receptor bound protein 2)
